Disease: autoimmune lymphoproliferative syndrome type 2A
Species: Homo sapiens
Database: Rat Genome Database disease ontology annotations
Description: An autoimmune lymphoproliferative syndrome that has material basis in mutation in the CASP10 gene.
Identifier: DOID:0110115
Synonyms: ALPS2; ALPS2A; autoimmune lymphoproliferative syndrome type II; autoimmune lymphoproliferative syndrome type IIA
Parent terms: is a autosomal dominant disease; is a autoimmune lymphoproliferative syndrome
Evidence codes: EXP inferred from experiment; IAGP association of genotype and phenotype

Genes annotated directly (1):
- CASP10 (caspase 10): EXP from CTD; IAGP from ClinVar; IAGP from OMIM; 9 more
